Glaesserella parasuis SH0165: curated Gene Ontology annotations
Source: UniProt-GOA
Evidence codes: ISS sequence or structural similarity

transaldolase activity (molecular function, GO:0004801)
- tal (Transaldolase): enables, ISS
